# glucan exo-1,3-beta-glucosidase activity

Organism: Saccharomyces cerevisiae S288C
Source: Gene Ontology annotations
Aspect: molecular function
Evidence codes: EXP inferred from experiment; IBA biological aspect of ancestor; IDA direct assay; IEA electronic annotation; IMP mutant phenotype; ISS sequence or structural similarity

Catalysis of the successive hydrolysis of beta-D-glucose units from the non-reducing ends of (1->3)-beta-D-glucans, releasing alpha-glucose.

Genes annotated directly (4):
- EXG2 (glucan exo-1,3-beta-glucosidase): enables, IDA PMID:7875558; IEA; ISS; IBA
- EXG1 (glucan 1,3-beta-glucosidase): enables, IDA PMID:11471729; IEA; ISS; IBA; 1 more
- BGL2 (glucan 1,3-beta-glucosidase): enables, EXP PMID:2509432; IEA
- SPR1 (glucan 1,3-beta-glucosidase): enables, IDA PMID:7875558; IMP PMID:8419289; IEA; IBA

Identifier: GO:0004338
Parent terms: is a beta-glucosidase activity
